# ZNF385C (zinc finger protein 385C)

Organism: Homo sapiens
Source: ChEA3 tissue library, breast
Content: genes co-expressed with the factor in samples of this tissue

Co-expressed genes (300):
CSPG4P12, CHRNA7, ZNF383, LRRC57, RASEF, RP11-111M22.2, CA5A, CRYBB2P1, C2orf81, NOS1, CYP3A5, MTO1, C2orf92, OLA1P3, KLRD1, RP11-455G16.1, WTIP, C4orf36, ZNF891, ZNF793, TOGARAM2, PPP5D1P, MCF2L2, ZKSCAN3, CCDC30,
ZNF445, PKD1L2, CYB5R5, ACOT11, CACNB4, ZNF829, AC156455.2, MORN3, ALG11, ZNF506, GALR1, FAM153B, HINFP, FGF13, CLN5, DRAXIN, MYLK3, C5AR2, TCAF2, RP11-74M13.4, RP11-169L17.3, RPS6KA5, PCDHA4, ARL10, DPY19L2P2,
RILPL2, ZNF519, TCEANC2, ZNF670-ZNF695, TRIM73, CDH8, CFAP221, SLC4A5, ATP10B, ZNF554, CHST6, EYS, AP4S1, AL023806.1, RAD51D, DNAL1, SLC24A4, SLC35E3, RP5-1000K24.2, CCDC125, ACBD7, CRX, SAG, ASB3, LINC02210,
TMEM212, SMIM31, CECR7, SCN3B, MTRFR, TMEM236, ATCAY, MED9, C4BPB, GTF2IRD2, DAPK2, LRRC74B, SEC14L6, ZNF471, HYKK, ZNF850, ZNF674, NMNAT1, EFCAB11, SULT1B1, STK33, ZNF562, KIR3DX1, HTN1, CTCFL,
MAS1, HELB, CACNG8, ASPA, IZUMO1, C17orf75, GSG1, OR7D2, SCAND2P, SSBP2, TRMT9B, SLC7A14, NPFFR1, RP11-10O17.1, CCDC122, PNLIPRP1, FAM169BP, SCLY, ATXN3, ZNF713, ATP6AP1L, GADL1, KCTD19, XRCC2, CFAP92,
WDPCP, CHST12, MYOM3, TYW5, ZNF154, TMEM192, ZNF285, SLFN12L, AC008072.1, UNC80, AF111168.1, KPNA5, NPAP1, APOL4, NOPCHAP1, AC109486.1, GOLGA6L22, SPRYD4, CES3, SLC6A20, SLC27A5, C2CD3, AGO3, ASTN2, INTU,
TMEM182, RDH16, CYB5R4, CFAP69, GLIPR1L2, PATE4, ZNF568, ORC4, GABPB2, FAM106A, LRRTM4, HEMK1, ZNF430, TTC34, WDR31, ZNF493, RP11-484L7.2, FAM228B, YWHAQP5, CROCCP3, METTL2B, EPB41L4A, RP11-308D16.2, PAAF1, ZNF765,
PLCXD1, ADCY2, CT476828.21, CT476828.5, C12orf60, CABP1, DUX4L19, REXO1L1P, FRK, RP11-153M7.3, ZNF429, CORIN, ZNF440, MEIOC, MYOZ3, KLHL33, SCAI, ONECUT3, POU6F2, CCDC169, TMEM266, AC008132.13, ZNF556, PARP15, ZBTB25,
ASB18, NPHP1, CDKL5, TMEM116, FAM227A, ZFP14, RP11-307A17.2, RNF125, CAPS2, ZNF665, ZNF774, ZSCAN30, CCDC144A, XKR9, ODF2L, IDO2, ZNF345, CDH7, TPH2, MIPOL1, SLC13A4, CATSPERG, OPA3, ZNF766, SVOP,
INO80C, ZNF19, ROCK1P1, SIRT5, AC009060.1, DHODH, PSPN, KCNE1, SMAD2, DACT3, THAP6, RP11-252A24.2, NKAP, HERC2P8, RILPL1, PEAK1, CTD-3088G3.8, ZNF667, GEMIN6, RP11-15G8.1, ZNF70, C15orf40, LRMDA, POLR1HASP, AL136097.1,
MORC4, SLC16A10, KCNV1, GYG2P1, L2HGDH, ANKRD36BP2, ADAM32, HERC2P5, LRRC36, ATP9B, FBXO48, SLC26A8, RPAP2, KIAA2012, DNM1P46, DNAH9, AGBL4, IQCF3, LDHAL6CP, SLC9A4, NIBAN3, PGM5P2, IGHVII-30-43, ADAMTSL3, AC073333.1,
ERVW-1, HAP1, ZNF677, PIGP, LYRM7, IGFL4, RPP14, ZNF844, CNKSR3, SLC36A2, UNC13C, SLC25A16, KATNAL2, AC004813.1, ABHD18, SHC4, OAZ3, RNFT2, CASP10, CYSLTR1, COL28A1, ATP1A4, SLC25A34, HLA-L, TCF23
